Organism: Mus musculus
Source: singleCellBase
Tissue: Epiblast stem cells

Markers, PMID 30118958 (1):
- Sox1 (SRY (sex determining region Y)-box 1)

Cell type: Ectoderm cells, Epiblast stem cells
Subtypes: Neuroectoderm cells
Papers: A single cell transcriptional portrait of embryoid body differentiation and comparison to progenitors of the developing embryo
